# ETV6 (ETS variant transcription factor 6)

Organism: Homo sapiens
Source: ChEA3 tissue library, all tissues
Content: genes co-expressed with the factor in samples of this tissue

Co-expressed genes (300):
RUNX1, HSH2D, LGALS9, GNA15, IRAK3, NCKAP1L, PARVG, SERPINB1, P2RX1, LRRFIP1, MYB, ADGRE2, NFKBIZ, NRROS, UBA7, RREB1, LYN, PNRC1, DOCK2, ATP8B4, SPN, TFEC, DUSP10, SUSD6, CIITA,
CD34, MACROH2A1, PLEK, AIF1, MYO1G, LY75, ELF1, ANKRD28, CHST11, PLCB2, PSD4, IRF5, GCSAML, HLA-DMA, ARHGAP4, PTPN6, SAT1, CAT, ERG, GOLGA8N, TSPAN32, CERKL, IRF2BP2, SYK, INPP5D,
SEPTIN6, LAT2, SLC12A6, TBXAS1, LYL1, ARHGEF6, JAK3, FLT3, HHEX, FLI1, FERMT3, STAT5A, RAP2B, LAPTM5, PTPRE, RUNX2, BTK, PRAM1, PIK3CG, ARHGDIB, NCF4, THEMIS2, LAIR1, RHOG, RIN3,
ARRB1, PARP14, CD84, PTK2B, ARHGAP30, HLA-DPB1, VAV3, IFI16, IQGAP2, HEATR5B, PRKCD, FMNL1, RILPL2, VAMP8, C11orf21, DOCK8, FAM117A, SMARCA2, HLA-DRB1, CD53, STING1, DOK3, IRF1, STAT6, GAPT,
FES, ALPK1, ARMH1, LCP1, PIK3R5, MBNL1, CASP4, HCLS1, DENND3, MX2, CYSLTR2, TGFBRAP1, GBP4, RELT, SMIM24, PSTPIP2, ZC3HAV1, MED13L, REL, WIPF1, DTX3L, RP11-488L18.4, SCARF1, PML, FNBP1,
NSMAF, PRMT2IP, SP100, LMO2, TEC, CD37, SNX20, TRBVB, ATP2A3, MDM4, ARPC4, IRF9, SMIM3, KLF6, RUNX3, ITSN2, NCOA7, RPS6KA1, SYNE3, CALCOCO2, KCNAB2, BMF, UNC13D, CYTH4, CD74,
EMILIN2, RAC2, PIK3AP1, ETS2, STXBP5, RAB37, MAP3K5, RAB44, ELF4, MYO9B, CSRNP1, WAS, MIER1, PHKA1P1, IKZF1, LCP2, PRDM2, SPI1, NFE2, HLA-DRA, FAM30B, XAF1, HPS1, TENT5A, APBB1IP,
AKAP13, CD38, PSME1, DOCK11, HLA-DPA1, AFF1, SH2B3, SP110, NMI, CBFA2T3, RAB3D, CD302, RP3-336K20__B.2, RFX8, MAP3K8, STAT2, MYD88, ITGA4, ADA2, CDK6, STK4, STXBP2, ITGAX, HCK, BCL10,
USF3, ATXN7, PRSS57, STX11, LILRA2, RCSD1, MAN2B1, RP11-632K20.7, CNTRL, CD244, RAP1A, HLA-DRB4, GRK2, SERTAD2, NFKB1, RELB, TRIM38, TLR2, RAB8A, MYO15B, HACD4, JMJD1C, STAG3L3, RHEX, IL17RA,
EMB, VMP1, FOSL2, CMAHP, LGALS8, TEP1, AHR, GPSM3, SASH3, ARHGAP25, TMEM106A, CUX1, WDFY4, MR1, AOAH, MIDEAS, BCL3, MOB3A, LPXN, GLIPR1, SIK3, HIVEP1, ACAP1, GBP2, RNF125,
TRIM22, TIPARP, RASSF5, SKAP2, NOD2, GMFG, FAM30C, PLEKHO1, SCAMP2, GSTK1, VAV1, FXYD5, MCTP2, CD33, CSF2RB, DPEP2, TNFAIP2, LARP1P1, DAPP1, APOBR, ADGRE1, EVI2B, ADPGK, CD180, HLA-DMB,
LILRB2, FNIP1, ATP6V0A2, BACH1, CNPY3, LILRB1, MOB1A, HLA-DQB1, USP15, NBPF19, KAT6A, LSP1, TYMP, FGD2, TNFAIP8, P2RY8, CYTH1, TYK2, SIGLEC9, CCDC88B, CASP8, TALDO1, EMID1, RFLNB, ICAM3
